Organism: Xenopus tropicalis
Source: Gene Ontology annotations
Aspect: biological process
Evidence codes: IBA biological aspect of ancestor; IEA electronic annotation

Genes annotated directly (3):
- gmps (guanine monophosphate synthase): acts upstream of or within, IEA | involved in, IBA
- impdh1 (inosine monophosphate dehydrogenase 1): acts upstream of or within, IEA
- impdh2 (IMP (inosine 5'-monophosphate) dehydrogenase 2): acts upstream of or within, IEA

Further genes annotated to more specific terms (1):
- hprt1 (hypoxanthine phosphoribosyltransferase 1)

GO term: GMP biosynthetic process
The chemical reactions and pathways resulting in the formation of GMP, guanosine monophosphate.
Identifier: GO:0006177
Synonyms: GMP anabolism; GMP biosynthesis; GMP formation; GMP synthesis
Parent terms: is a purine ribonucleotide biosynthetic process; is a purine ribonucleoside monophosphate biosynthetic process; is a GMP metabolic process
Child terms with annotated genes: GMP salvage (1)
